cytoplasmic microtubule
Homo sapiens, Harmonizome dataset COMPARTMENTS Text-mining Protein Localization Evidence Scores

Any microtubule in the cytoplasm of a cell. (Gene Ontology, GO_0005881)

Set type: cellular component
Association: protein-cellular component associations from automated text-mining of biomedical literature
Measurement: association by text-mining

Genes (241):
TUBA1A, DCTN1, MAP4, NUMA1, MAP2, MAPT, TUBA1C, CLIP1, DNAH9, CLASP1, KIF18B, MISP, DYNC1H1, KIF24, TUBA3C, TUBA3D, RP1, DNAH14, DNAH12, DNAH5, MAPRE1, PSORS1C2, PCNT, GTF2IRD2, LEFTY1,
CIB3, CCP110, SPAG8, BBS4, CNTLN, DCTN2, KIF23, MAP9, APC, LEFTY2, EML3, TUBGCP2, FMN1, ANLN, KIF11, TTLL9, KIF5B, GORASP2, PAFAH1B1, KIF25, PLK1, TUBB, NIN, ZFTRAF1, TRMT1,
AMT, CALM3, CALM2, CALM1, WNT8A, APC2, RANBP10, GTF2IRD1, TTLL1, PRC1, FIGN, AURKB, NOCT, KIF9, CEP97, DRC4, RAN, TTL, PARD6A, ANO5, ECT2, KANK1, CDK1, GPR176, MAD2L1P1,
SSNA1, CC2D2A, CLDN11, PDXP, SIVA1, KIF21A, TUBE1, NUSAP1, USP4, KIF13B, MKKS, WNT5B, PANX2, MAP7, INSC, RUVBL1, UBIAD1, KIF3A, NF1, STMN1, MAD2L1, TRAPPC9, IFT52, STRBP, DIAPH2,
MARK2, SPAG5, BOLL, ATXN3, CCNB1, SF3A2, SHD, ATN1, FTL, MAST4, FTH1, BBS1, CCDC62, SEPTIN5, FMN2, CRMP1, GOSR2, TMPRSS11D, TXNL1, MAP3K11, EVL, RTN1, CEP135, GOLGA4, ARL2,
REEP5, ICMT, VPS11, DLGAP5, MAP6, C5AR1, TSPO, PAK2, PAK4, PPFIA3, MLLT1, CETN1, KIF3B, GTF2I, VPS72, MARCHF7, NUF2, ERC1, SLC25A16, NMS, TEKT2, PPFIA1, CNOT1, IFT43, NME5,
ARPC4, ODAD1, NEK1, NEK11, TEKT4, ODAD2, WDR35, CEP162, ODAD3, IFT20, TBCC, TEKT1, IFT74, RP2, IFT81, SPAG4, CCT6A, IFT140, KIF7, CCIN, PACRG, NEK7, SSX2IP, DYNLL1, CEP164,
IFT172, NEK9, NEK6, ODF1, CCT4, ODF2, COA8, TNPO1, RAB8A, DSTN, KIF17, SSTR3, RABEP1, TUB, IFT122, DAND5, CEP290, DIAPH3, CHL1, NDEL1, ARG2, AGAP2, USP9X, BBS2, FDFT1,
NEK2, NDRG1, CCNA2, CAMKK2, STOM, CYCS, MYO10, KIF2C, SUCLG2, CDC42, TPX2, SUN1, WAPL, TXNDC9, ARHGEF7, RGPD3, UBE2D2, RPS6KA1, TMOD4, TUBGCP3, PKD2, DYNLT1, PTS, SERPINB6, CYLD,
LIMK1, PTBP1, CSN2, PTMS, IQGAP1, AFDN, RANBP2, GLI1, NUMB, MGAT4C, TYMS, VHL, PLEK, HDAC6, EEF1A1P6, PTGS1
